# MP_ABNORMAL_CIRCULATING_FRUCTOSAMINE_LEVEL

Organism: Mus musculus
Source: MSigDB 2026.2.Mm, Mammalian Phenotype Ontology

any anomaly in the concentration in the blood of total non enzymatic glycated proteins in the blood

Members (111):
Gosr2, Arhgap17, Scnn1b, Pank3, Csnk1g3, Gsdme, Elk4, Plac9, Cxcr2, Hexb, Lepr, Sik3, Micu2, Med23, Actl10, Nhp2, Afmid, Tmco2, Ap2a2, Snx8, Commd9, Duoxa2, Ampd2, Comt, Glra2,
Fbxo7, Vgf, Pdgfrb, Dbn1, Aff3, Atxn3, Man2b2, Tmem178b, Ccdc122, Eps8l2, Irgm1, Ceacam3, P3h2, Vil1, Tnip1, Map3k1, Jmjd4, Irak1, Slc5a7, Fcho2, Armc2, Arrdc5, Clpp, Ccdc127, Fam53b,
Prkaa2, Gmip, Gck, Izumo1r, Pfn1, Usp21, Sag, Susd6, Cib2, Arpc4, Zranb2, Dnajc17, Galnt18, Slc7a2, Syt4, Pex3, Rpl26, Cbr2, Itch, Arhgap30, Dcbld2, Tbc1d22a, Wbp2, Sbno1, Myt1l,
Slc24a4, Col4a5, Abcb11, Usp54, Amfr, Gdap2, Zmym4, Nubp2, Pes1, Col4a2, Wrap53, Slc16a2, Bbs5, Sirt4, F2, Pkd2l2, Arpc1b, Nedd1, Tff1, 4933402N03Rik, Bhlhe40, Akap9, Tex261, Plekhg1, Cyb561,
Usp15, Slc7a8, Gda, Vps13c, Hddc2, Peds1, Lbp, Rab5c, Tmem51, Ap3s2, Dynll1

Exact source: MP:0010086
